Organism: Homo sapiens
Source: Harmonizome dataset DisGeNET Gene-Phenotype Associations
Set type: phenotype
Association: gene-phenotype associations curated from genetic association studies
Measurement: genetic association by data aggregation from genome-wide association and other genetic association studies

Genes (7):
- CLCNKB (chloride voltage-gated channel Kb)
- CASR (calcium sensing receptor)
- AP2S1 (adaptor related protein complex 2 subunit sigma 1)
- SLC12A3 (solute carrier family 12 member 3)
- CLDN10 (claudin 10)
- ALDOB (aldolase, fructose-bisphosphate B)
- GNA11 (G protein subunit alpha 11)

Gene list: Hypermagnesemia, Ctcae
Link: https://www.disgenet.org/browser/0/1/0/C4554647
